regulation of neuron apoptotic process (GO:0043523)
Drosophila melanogaster, FlyEnrichr library GO Biological Process GeneRIF Predicted zscore

Set type: genes predicted for the term from their co-expression with genes already linked to it

Genes (11):
- Ada3 (transcriptional Adaptor 3)
- Bub3 (Bub3)
- Caf1-55 (Chromatin assembly factor 1, p55 subunit)
- Cbp80 (cap binding protein 80)
- Chro (Chromator)
- egg (eggless)
- Hel25E (Helicase at 25E)
- His2Av (Histone H2A variant)
- pea (peanuts)
- pnut (peanut)
- Prp40 (pre-mRNA processing factor 40)
